Assembly of the ORC complex at the origin of replication
Rattus norvegicus, Reactome, Enrichment Map gene sets

Identifier: 10183673
Note: members projected from human orthologs

Genes (27):
H2bc27, H2ac10, H2bc1, H2az2, H2bc12, Orc2, H4c1, ENSRNOG00000062927, Kpna1, Orc6, Hist1h2bq, H2ac18, Orc4, Kpna6, H3c15, Orc1, H2ac4, Orc3, H3f3b, ENSRNOG00000066901, Kpnb1, H2aj, Hist1h2bc, Hist1h2bo, H2ab2,
H2ax, Orc5
